PMC5752532-oncotarget-08-109436-s004.xlsx-Cancer Vs Normal-down-Dopaminergic Synapse
Homo sapiens, Enrichr library Rummagene signatures

Study: PMC5752532
Set type: gene sets mined from supplementary tables of open-access papers
Resource: https://rummagene.com/

Labelled down (15):
CALML3 CLOCK DRD4 FOS GNAL GNAO1 GNG11 GNG3 GNG7 GRIA1 ITPR2 KIF5A PPP2R1A PPP2R1B PPP2R5A
